chromosome 16p11.2 deletion syndrome, 593-kb
Drosophila melanogaster, Alliance of Genome Resources disease annotations

A chromosomal deletion syndrome characterized by language delay and mild intellectual disability that has material basis in partial deletion of a contiguous 593-kb region of chromosome 16p11.2 (chr16:29.5-30.1 Mb).

Identifier: DOID:0070515
Synonyms: 16p11.2 deletion syndrome; Proximal 16p11.2 microdeletion syndrome
Parent terms: is a chromosomal deletion syndrome; is a intellectual disability; is a autistic disorder

Associated genes (16):
- Ald1 (Aldolase 1): implicated, CEA (P{GD17138}unspecified) PMID:29959322
- Asph (Aspartyl beta-hydroxylase): implicated, CEA (P{GD4542}unspecified) PMID:29959322
- Atx2 (Ataxin-2): implicated, CEA (P{GD11562}unspecified) PMID:32579612
- CG10465 (uncharacterized protein): implicated, CEA (P{KK105756}unspecified) PMID:29959322
- CG17841 (uncharacterized protein): implicated, CEA (P{GD3301}unspecified) PMID:29959322
- coro (Coronin): implicated, CEA (P{GD14217}unspecified) PMID:29959322
- Doc3 (Dorsocross3): implicated, CEA (P{TRiP.JF02223}unspecified) PMID:29959322
- Klp68D (Kinesin-like protein at 68D): implicated, CEA (P{GD12196}unspecified) PMID:29959322
- mEFTu1 (mitochondrial translation elongation factor Tu 1): implicated, CEA (P{GD16961}unspecified) PMID:32579612
- Pa1 (PTIP associated 1): implicated, CEA (P{KK110317}unspecified) PMID:29959322
- Pis (Phosphatidylinositol synthase): implicated, CEA (P{KK109207}unspecified) PMID:29959322
- Pp4-19C (Protein phosphatase 19C): implicated, CEA (P{GD9561}unspecified) PMID:29959322; CEA (P{GD9561}unspecified) PMID:32579612
- rl (rolled): implicated, CEA (P{UAS-rl.RNAi.U}unspecified) PMID:28196412; CEA (P{KK115768}unspecified) PMID:29959322; CEA (P{KK115768}unspecified) PMID:32579612; 1 more
- Rph (Rabphilin): implicated, CEA (P{GD7330}unspecified) PMID:29959322; CEA (P{GD7330}unspecified) PMID:32579612
- Tao (Tao): implicated, CEA (P{GD8262}unspecified) PMID:29959322
- Ypel (Yippee-like): implicated, CEA (P{KK108714}unspecified) PMID:29959322
